Organism: Drosophila melanogaster
Source: FlyBase phenotype annotations (phenotypic class, or the anatomical structure affected)

Genes whose perturbation gives this phenotype (31):
- Acsl (Acyl-CoA synthetase long-chain): Acsl<1> PMID:21385576; Acsl<1> (maternal effect) PMID:21385576; Acsl<8> (maternal effect) PMID:21385576
- alb (alberich): alb<404>
- upd1 (unpaired 1): upd1<YM55> PMID:16277982; upd1<YC43> PMID:16277982
- abd-A (abdominal A): abd-A<M1> PMID:1353440
- en (engrailed): en<unspecified>
- Stat92E (Signal-transducer and activator of transcription protein at 92E): Stat92E<6349> (germline clone) PMID:16277982; Stat92E<06346> (non-rescuable maternal effect) PMID:11825879; Stat92E<06346> PMID:8608595
- exd (extradenticle): exd<2> (ventral) PMID:1976570
- esc (extra sexcombs): esc<unspecified> PMID:6631324
- kis (kismet): kis<1> (germline clone) PMID:10021337
- vas (vasa): vas<unspecified>
- rl (rolled): rl<Sem> (maternal effect) PMID:8124723
- osk (oskar): osk<unspecified>
- put (punt): put<10460> (heat sensitive) PMID:9504926; put<51> (heat sensitive) PMID:9504926; put<62> (heat sensitive) PMID:9504926; 1 more
- vls (valois): vls<unspecified> (maternal effect)
- dome (domeless): dome<G0441> (non-rescuable maternal effect, posterior) PMID:11825879
- D (Dichaete): D<r11> PMID:9735360
- nanos (nanos): nanos<unspecified>; nanos<L7>
- stau (staufen): stau<unspecified>
- cri: cri<1> PMID:11973305
- pum (pumilio): pum<unspecified>
- Pc (Polycomb): Pc<unspecified>
- tud (tudor): tud<unspecified> (maternal effect)
- kni (knirps): kni<1> PMID:21385576; kni<IIIE48>
- upd3 (unpaired 3): upd3<UE69> PMID:16277982
- bcd (bicoid): bcd<Z.Tag:HA> PMID:11923203; bcd<unspecified>; bcd<6> PMID:10741965
- tor (torso): tor<11D> (heat sensitive) PMID:8384582; tor<11D> (maternal effect) PMID:2492966
- swa (swallow): swa<unspecified>
- Kr (Kruppel): Kr<17>; Kr<21> PMID:3917552; Kr<9>; 2 more
- hop (hopscotch): hop<2> PMID:8608595; hop<2> (non-rescuable maternal effect) PMID:11825879
- psq (pipsqueak): psq<P1> (maternal effect) PMID:8306882; psq<HK38> (maternal effect) PMID:8306882; psq<RV34a> (maternal effect) PMID:8306882; 2 more
- Pcl (Polycomblike): Pcl<unspecified>

Phenotype: embryonic abdominal segment 4
Any abdominal segment 4 of the embryo.
Identifier: FBbt:00000176
Parent terms: is a abdominal segment 4; is a embryonic anterior abdominal segment
